Organism: Homo sapiens
Source: Enrichr
Each entry lists genes associated with a disease.

OCA2, GPR143, HPS1, SLC45A2, HPS3, TYR (Oculocutaneous albinism type 1)
OCA2, MC1R, GPR143, HERC2, SLC45A2, TYR (Oculocutaneous albinism type 2)
GJC2, GJA1, FOXC1, GJB2, CYP1B1, PITX2 (Oculodentodigital dysplasia)
GJA1, FOXC1, GJB2, CYP1B1, PITX2 (Oculodentoosseous dysplasia dominant)
SETX, SYNJ1, NPHP1, PARP1, PNKP, XRCC1, NPHP4 (Oculomotor apraxia Cogan type)
SOCS3, RET, IL10, IL6, BOLA3, NFU1, SCN1A, RBPMS2 (Ogilvie syndrome)
GREM1, SMOC1, FMN1, IRF6, LRP4 (Oligosyndactyly)
MBTPS2, FMR1, NPPA, TRPV3, SERPINB7 (Olmsted syndrome)
FGF7, NCAM1, MEPE, FGFR1, DMP1, SSTR2, FGF23 (Oncogenic osteomalacia)
GNA11, EIF1AX, GNAQ, SRSF2, SF3B1 (Orbital melanoma)
CERKL, SLC67A1, CNR1, SLCO3A1, F2RL1, CRLS1 (Organic mood syndrome)
SLC25A2, GAMT, SLC6A8, GATM, SLC25A29, SLC25A15 (Ornithine translocase deficiency syndrome)
DDX59, C2CD3, CPLANE1, OFD1, TMEM231, IFT38 (Orofaciodigital syndrome 3)
ACAN, SMAD3, MMP13, MMP3, COL9A2, COL9A1, COL9A3, BMPR1A (Osteochondritis dissecans)
LMNA, MMP14, MMP2, ANTXR2, CTSC (Osteolysis syndrome recessive)
PPARA, ENPP1, PCK2, PCK1, CARHSP1 (PEPCK 1 deficiency)
IGLV@, HGF, PTX3, FGF2, VEGFA (POEMS syndrome)
KCNJ11, ABCC8, PDX1, EIF2AK3, GATA6, CACNA1D, IER3IP1, NEUROD1 (Pancreatic beta cell agenesis with neonatal diabetes mellitus)
CTNNB1, CASP3, TSC2, SERPINB8, HIF1A, MEN1 (Pancreatic islet cell tumors)
PANK2, FTMT, APOE, PLA2G6, C19orf12, THAP1, WDR45, COASY (Pantothenate kinase-associated neurodegeneration)
IGLV@, APC, SH3PXD2B, MMP2, MTHFR, VEGFA, PTGDS, FGFR2 (Papilledema)
PDGFRA, KIT, SDHD, SDHB, SDHC, IGF1R, SDHA (Paraganglioma and gastric stromal sarcoma)
TFE3, ASPSCR1, PRDM2, SDHB, SDHC (Paragangliomas 4)
RYR2, DPP6, KCNJ8, SCN5A, KCNK17 (Paroxysmal ventricular fibrillation)
SEPTIN9, SEPTIN11, RTKN, SPHK1, TIMP2, GARS1, SEPTIN4, CYGB (Parsonage Turner syndrome)
AR, CDY1, DAZ1, AMELY, AZF1 (Partial deletion of Y)
SPART, CHD7, ADAM12, PAPPA, PSMB11 (Patau syndrome)
SPINK5, CHST8, CSTA, CDSN, DSG2, TGM5 (Peeling skin syndrome)
NBAS, LBR, DHCR7, TM7SF2, DISP1 (Pelger-Huet anomaly)
TUBB2B, PDHA1, GBE1, RAPSN, MYOD1, NEB, MUSK, KLHL40 (Pena Shokeir syndrome type 1)
IL1B, MEFV, FCGR1A, NLRP3, CARD8, NOD2, TNFRSF1A (Periodic fever aphthous stomatitis pharyngitis and adenitis)
IFIH1, RNU4ATAC, TREX1, STING1, SAMHD1 (Perniosis)
POFUT2, KATNAL1, NR2E1, B3GLCT, HMGB1 (Peters plus syndrome)
PDGFRB, FH, CALB2, IKZF1, TNF, PTPRG, JAK2 (Philadelphia-negative chronic myeloid leukemia)
WT1, NPHS2, LAMA5, LAMA4, LAMB2, LAMB1 (Pierson syndrome)
CSF1R, MMP1, CSF1, PTPN11, MITF, MMP9, SOS1, TP63 (Pigmented villonodular synovitis)
CARD11, HLA-C, IL36RN, BLMH, CARD14, NFKB1 (Pityriasis rubra pilaris)
CSF1R, MAP1LC3A, C9orf72, SYK, IAPP, TYROBP, TREM2, CD33 (Polycystic lipomembranous osteodysplasia with sclerosing leukoencephalopathy)
RIPK4, IRF6, IKBKG, GRHL3, TFAP2A (Popliteal pterygium syndrome)
ASPM, CALB1, COL4A1, COL4A2, MTHFR, F2, F5 (Porencephaly)

Collection: Rare Diseases GeneRIF Gene Lists
